Category: Non-coding RNA: ncRNA (part 2 of 3)
Species: Caenorhabditis elegans
Database: WormCat

Genes, continued:
C25F6.18, T27A3.11, C55A6.19, Y57A10A.40, W06G6.19, T06G6.14, F46C8.21, H03A11.11, F39E9.26, C41G11.10, C24A1.7, F09B9.7, R03E1.5, R07E4.8, F46E10.17, C14F11.10, C29E6.13, T18H9.10, R08B4.11, F46B6.17, F47B7.13, F58H1.24, F47F2.6, F45F2.14, Y76A2B.10,
W07G1.20, C25A11.9, C07A12.16, Y39B6A.80, C05B10.20, F52H3.10, Y67A6A.3, C30G12.9, F55C5.13, C48A7.6, C12D12.10, C11H1.11, C39E9.17, C12D8.23, E02A10.7, T19E7.26, D1054.20, H19M22.7, C02B4.9, C34B4.11, Y39A3CR.10, R07D5.3, C07H6.16, Y53F4A.5, C55A6.21,
Y75D11A.8, T28C12.12, H36L18.3, H28G03.8, B0350.71, Y23H5A.10, F29G9.9, Y16B4A.3, F54H5.9, R10E12.12, C40C9.10, C02B4.8, T04C12.17, F47B8.16, F08B12.8, F44E7.15, B0491.9, F27E11.6, T04H1.11, F56D1.15, C40C9.15, M79.9, C16E9.11, C42D8.11, T03F7.11,
Y97E10AM.2, K08B12.12, Y26D4A.24, ZK384.7, T28B11.5, T08G5.18, C36C9.9, Y39A1A.28, F40F8.14, W10C8.9, F56D1.13, ZC64.16, ZK757.9, F22E12.13, R08B4.15, F56D12.8, C27C7.11, C34E11.8, VC5.9, C04C11.21, T28D6.12, W03D8.13, C09B8.18, F56E3.14, F38B6.22,
ZK816.7, F33A8.11, H30A04.4, T14G8.5, F44E5.6, F22B3.15, Y73F8A.1162, F19B6.7, C33B4.8, K08A8.17, F09D5.7, F43D9.12, F42C5.14, T14B1.4, ZC247.6, F28H6.9, F57C7.14, F27D9.11, Y43E12A.7, Y67A10A.343, F54C8.11, F25H10.7, F12F6.14, K09C6.11, Y97E10AL.4,
ZK180.16, C16H3.7, F22A3.16, C14F11.26, Y66A7AL.1, Y92H12A.8, F53B3.12, F09C3.9, C34F6.14, T20B5.4, F55G1.20, T07H6.7, C07H6.13, Y39B6A.75, C34C12.10, C27F2.11, C50E10.12, F52B10.22, T22E5.15, Y92C3A.7, Y53G8AR.10, W10D9.7, H01A20.3, K12H6.14, K07C10.3,
C13C4.11, F12D9.4, M70.10, C41A3.6, T08A9.15, F57F10.4, K11H3.10, F08F3.15, Y46E12BL.6, B0350.80, C45B2.17, F58G4.8, F52E1.17, Y54E10A.25, F54E4.7, F41G4.10, C24A3.14, H20J04.10, M02D8.9, C41G11.18, ZC64.13, C48D1.10, C54H2.10, C53D6.21, Y73B3A.26,
Y7A5A.18, B0511.15, F13D11.8, C11G10.13, C54D2.13, W09C5.15, C31G12.5, T21H8.10, F26E4.17, Y39A3B.6, C54G7.9, Y53H1C.8, Y22D7AL.19, C18B12.14, anr-46, ZC504.8, K08A8.24, F09E5.22, W03G11.10, F53A9.12, T09E11.14, F55C12.16, F26F4.14, C29A12.17, ZK180.19,
F54H5.8, C30D11.2, Y54G2A.68, T23F2.11, K09E9.10, F54D12.14, T04F8.12, F54A5.5, C34H3.18, C02C6.6, C56E6.10, Y66A7AL.8, C06A6.11, C53B7.11, C36F7.9, T28B11.10, ZK40.4, T09B4.19, C05E11.12, K07E12.3, F57G8.12, T28D6.13, ZK40.7, C48B6.13, Y46E12A.8,
R04F11.22, linc-164, C34E7.7, C05E4.16, T01C8.8, R106.6, C18C4.15, C09H10.11, C29E4.18, H28G03.7, F02E8.12, F38A6.6, T07H8.10, F35H10.15, K08A8.20, F29A7.9, K11C4.9, K08A8.13, W03G11.7, Y111B2A.30, F10D11.7, F25F2.6, ZK930.12, C30C11.6, T19E7.24,
C14H10.6, T19C4.16, T04C9.7, C39E9.18, F53B1.11, Y49F6B.19, F11H8.5, anr-51, C04C11.7, F49E2.8, F45H7.13, T21B6.13, F41C6.8, F59B2.17, T01C2.4, ZK1128.10, Y48G8AL.20, B0273.113, F53F4.24, C44C11.4, F35H8.11, F12D9.13, K10D6.7, C45B11.10, T09B4.17,
C30H6.19, C15A7.7, F49E10.12, C18D1.17, C18F3.7, C09B7.4, T26H10.3, C17G1.13, T28B4.8, F47E1.9, Y39A3A.8, B0432.18, Y113G7A.17, ZK867.22, R07B7.20, Y48G9A.17, Y38F2AR.20, R08E3.6, F08F3.13, T01C2.3, F46G11.19, K07A1.19, C27C12.8, Y22F5A.10, Y54E10A.20,
W05B2.11, C16D9.13, W06H8.5, F44A2.12, F59D12.8, anr-36, C36F7.19, C49F8.10, F45E4.18, F56D12.10, C36C9.10, lfor-2, Y51H7C.23, C16E9.14, F48C5.5, Y40H4A.3, anr-15, R07D5.6, ZK185.8, C52G5.9, T23F11.9, C31E10.10, T25D3.5, F02G3.2, ZK39.13,
Y71H2AM.27, C25A11.5, K07C5.17, F36H1.16, C32A9.2, Y17D7C.9, C04A2.13, Y58A7A.9, ZK867.16, F10E9.23, W07G1.11, F57F10.6, F12D9.5, F43C9.8, T08G2.6, Y53F4B.58, F38H4.14, ZK973.14, F55D1.3, T06F4.17, F57G12.15, B0034.12, H40L08.4, C25F6.28, ZK637.19,
F14D12.8, Y73B3A.24, ZK1025.19, R09F10.16, C30C11.9, F32F2.2, F58G11.11, F58E6.17, F01E11.9, T10B11.9, H24G06.5, Y67D8C.16, ZK973.22, C28F5.7, T14B4.11, F35G2.20, T19E7.27, T06F4.9, T24B8.18, F47E1.16, C09B8.17, ZK973.15, C30A5.13, T05B11.13, T03F7.15,
F58B4.12, F31E8.17, F29F11.13, F14D2.16, Y51A2D.25, C11G10.5, F15C11.4, F11D5.35, C52E4.15, R11B5.5, F08F1.19, Y49F6A.7, F38B6.24, C23H4.13, srpr-2.2, C33B4.7, T10E10.10, F58H1.11, F38B6.20, F41D9.12, F25B4.16, M03A1.12, T05A6.19, F09A5.13, C43D7.17,
R90.11, R74.9, K02A6.5, H08J11.4, Y42A5A.10, T23B3.9, T22E5.9, C12C8.7, T04C10.10, F26F12.19, C07H4.4, F07C3.14, T19D7.10, F46F3.15, T10B10.13, ZK418.12, F22F1.6, W05E10.9, F57G12.7, T08G11.8, C13C4.10, Y66A7AL.4, C14H10.5, Y49E10.32, C33F10.22,
F16F9.19, ZK637.20, K02D7.7, F55A12.12, T24C2.7, T28B4.11, R173.5, C32D5.19, C43F9.18, F09D5.8, T21B10.9, F57B7.7, F57C7.7, F18C5.14, BE10.7, F26D11.19, T08H4.8, anr-34, Y17G7A.4, F14F3.10, ZK867.7, Y49F6A.12, T19C4.21, F43D9.11, B0350.79,
F15A8.17, Y113G7C.2, T21B6.6, F42E11.6, C16E9.13, Y105C5A.1276, R10E11.10, K04G2.13, H16O14.77, F08B6.6, ZK643.12, T04C12.28, ZC477.16, Y73A3A.2, T19C4.23, R173.6, F46G11.18, T02E9.10, F52B10.20, Y59A8B.31, Y51H7C.31, H35N09.4, C30A5.11, T28B11.4, Y71A12B.28,
H03E18.4, C34E7.5, anr-39, B0001.11, F26F12.9, F12D9.7, C17D12.14, C34G6.13, C01B7.10, C14A11.13, F31F6.13, K03C7.11, B0454.20, Y116F11B.22, C02H7.4, K12G11.11, K03H9.11, F49E10.20, C14C11.11, K08B5.8, F18A11.9, F31E8.9, K08B12.13, C10E2.7, ZC250.11,
K03H9.12, K06C4.24, C03C11.6, K03D7.12, T03F7.13, T02C5.7, T11G6.11, Y32F6B.7, F32A11.8, C46G7.108, T09A5.16, C27C7.10, ZK617.12, T23E1.7, Y71A12C.4, K09H11.13, C34E11.18, C01B10.47, F14F3.17, F41E7.14, F28F9.16, C44B7.15, W04D2.11, ZK1010.11, K12F2.3,
ZC581.11, F40H3.16, Y37A1B.335, T23D8.12, F32B4.9, Y39G8C.5, T24B8.21, C52B9.13, F40F9.13, T02E9.19, F45H7.11, ZK180.11, C32A9.4, T04C12.24, F38H4.13, F58G11.10, C31H1.97, K10D6.14, Y80E2A.2, F41D9.11, ZK829.13, ZK177.12, W05B2.10, W03G11.11, F25H2.16,
C35C5.14, W02B8.9, T03G6.6, W06B11.5, T08G2.8, W07G4.10, F43G9.20, K08F8.12, Y54G2A.63, F52B10.15, B0034.11, ZC247.7, C33D12.11, Y51A2B.12, C50E10.15, K10G6.7, Y75B8A.47, C07H6.12, T27D12.9, F42A6.11, C11D2.100, B0336.16, Y37E3.29, H30A04.3, Y55F3BR.17,
C17H12.31, Y51A2D.32, Y37E11AR.9, K08A8.23, R04F11.7, K11H3.12, T01C8.11, F15A2.11, C29A12.13, C26E1.4, C09C7.2, Y56A3A.38, C02B4.14, F43G9.14, Y37F4.13, K08A8.19, Y34B4A.16, F52B5.10, Y73B6BL.280, C26G2.9, D2023.14, K02A2.10, C16H3.6, C45G7.9, C34B4.12,
ZC416.9, T25D1.4, Y71H2AM.28, T27D12.8, Y67D11A.2, C34E11.11, Y17D7A.5, T24H7.7, Y105E8B.12, T21H3.8, T13A10.62, F57B7.9, K06A4.15, F20D1.16, F55F3.7, F53G2.10, R08B4.9, T12G3.9, C12D8.25, F37D6.10, anr-4, C04H4.6, T01B6.8, ZK265.13, C29A12.20,
ZK682.12, Y17D7C.7, K02C4.9, T06F4.15, T19A6.5, T23F2.10, F29F11.18, Y51H7BM.2, F35D2.10, T05A8.10, T05A6.11, T05A6.17, C30C11.14, H14E04.6, Y51H7C.18, Y46E12A.9, C16D9.12, Y71F9AL.21, C25F6.10, C25F6.11, R11.7, W01H2.7, Y75B12B.16, T04C12.25, F10E9.16,
H09I01.4, T26H10.9, C09H10.16, Y51F10.13, Y38H6C.26, ZK563.10, R03H4.11, T07D10.11, F29G9.13, C25F9.17, H22K11.6, F13H6.6, F32A6.11, Y32F6A.7, F29F11.17, C36F7.25, T16G1.17, R04F11.8, F11D11.20, F15A8.19, M02B7.8, F26A10.17, T24B8.20, K11G12.8, R11G1.10,
Y94H6A.16, T21C9.16, T14B4.12, F22B3.19, F46F3.10, C30B5.11, F26F12.12, C31H2.9, R04F11.17, T13A10.63, F29C4.10, C47E12.18, F22B5.12, F01G12.10, F48B9.12, B0478.24, H22K11.7, Y73F8A.1171, R04F11.27, ZK381.56, F31C3.15, C14B9.14, ZK617.13, F08C6.13, C30C11.13,
Y51A2D.36, C10G6.52, R07B1.19, F35E12.13, F15A8.8, Y76B12C.10, F13C5.10, F18E2.14, F31B12.5, Y105E8A.41, F25D7.8, W01A11.11, F14B6.8, F37B12.11, T23D8.10, C34F6.18, C11G10.4, C18D1.16, F18A1.9, C41C4.14, Y23B4A.5, C25E10.15, T11F9.24, B0403.12, C01C4.4,
K06A5.9, C17C3.23, K11H3.13, Y65B4BM.2, R13G10.5, Y41E3.460, Y47G6A.37, ZC308.5, Y32F6B.6, C34H3.13, F55C12.18, C54D2.14, Y43F4A.5, K03H4.5, F08G5.11, T22B2.11, F26F12.20, F37C12.22, C04C11.10, F43D9.8, F58B4.11, C52E12.9, C41G11.13, W01H2.10, Y23H5B.13,
C09B8.11, C34H3.6, ZC504.16, Y17D7B.12, F08G5.16, F13A7.15, K03H6.10, T06H11.14, B0495.19, T19C4.15, C17F4.13, B0432.19, C27A7.10, W02H5.15, C25E10.14, C35A5.14, Y65B4BL.8, W02H5.18, Y34B4A.18, K02F2.8, M163.15, F14F3.14, T25G12.15, F13B12.15, C04H4.2,
T22H2.7, F25B4.11, R02D5.15, F08G5.10, W01H2.4, Y54E10A.29, F54A3.10, F16H9.6, C30F8.6, B0034.17, F07F6.10, C35C5.17, Y46E12BL.5, F11A6.13, T10C6.20, T06F4.11, B0496.19, F31C3.17, W08D2.11, EGAP7.2, T09A12.6, ZK816.8, F33D11.13, C34D10.4, R03A10.13,
Y43F4A.6, R153.7, ZC132.10, ZK945.15, F58H1.23, C11H1.10, C09H10.18, C04A2.11, F28D1.21, CD4.18, W04D2.10, F20B10.6, R13.7, F45G2.11, T21B6.15, H02I12.10, T23G4.126, C34E11.13, H40L08.6, C16C8.24, B0495.15, C47G2.17, F46C8.12, srpr-3, T06F4.19,
Y65B4BL.9, C34H3.16, ZK617.14, Y47D3A.35, ZK131.12, F47B7.11, ZK858.9, C04D8.4, T28B11.2, W05E10.11, T25C12.6, B0524.9, B0563.15, Y54F10AM.14, K08A8.12, H08J11.6, Y54G2A.64, VC5.12, F49C5.15, C49F8.9, W08F4.19, C05C8.10, F13B12.13, B0025.6, T01B10.13,
K02B12.12, F44E5.14, C07G1.12, F52E10.10, C25B8.12, F15A2.9, C11G10.11, K08B12.11, T02E9.12, F13D11.14, K08A8.26, B0273.112, F46F3.11, F47B7.16, F52E4.12, F21H12.9, M05B5.8, H22K11.12, C47G2.16, F15B9.14, C04F12.15, C39H7.70, ZK836.8, T19E7.23, F57A10.7,
C48D5.9, B0213.25, C30F12.9, T01B10.8, T03A1.5, K03H1.17, K10D6.19, R03D7.10, C06G1.7, F55C5.14, W04D12.2, C11G10.10, Y57A10B.10, T28B4.7, Y54E5B.7, F54E2.7, F43E12.8, R155.6, C52E12.11, C48C5.7, T05A6.18, F15D3.10, ZC190.11, ZC443.8, Y39A1B.9,
C09B9.83, F08G5.20, C48D1.11, C09B8.16, C41G11.14, F32B5.14, C16A3.14, C34G6.9, F19D8.7, T19D7.8, D2092.12, C42D8.12, C08C3.9, F59G1.12, F54F11.5, B0511.16, F56D2.9, F44A6.8, F47F2.4, Y54G9A.11, C29H12.11, C06E4.19, T09B9.8, K11C4.11, R03D7.13,
T07F12.6, W02F12.9, Y41D4B.25, F40E3.8, W09G10.8, F29G9.14, T22B7.14, F59G1.11, Y71H9A.9, F43B10.4, C44B7.16, C14A11.14, F55C7.9, Y73B3A.25, T11F9.23, C06E7.91, F22B3.16, C25F6.16, Y47D3B.14, F09F9.12, H14A12.9, F59F3.9, ZK180.18, R08B4.8, E02H4.9,
F10D11.8, M01G4.3, C53C7.7, F49E10.11, C54D10.15, W01A11.17, C25F6.19, F14F7.6, F39E9.16, K01A6.12, C41C4.19, C47E8.12, F23H12.13, R166.8, anr-49, Y69A2AR.44, W05E10.13, ZK809.12, F13D11.20, F27C1.17, R03E9.9, F52E10.12, F28B4.5, T22B11.8, F10C2.11,
F22H10.9, E01G6.10, W05E10.10, ZK867.4, F59D6.11, ZC308.6, F46C8.16, F10C2.12, F10F2.16, ZK512.12, F52D10.7, F28E10.7, R07D5.5, F48C11.5, T01B4.8, M70.9, W01A11.20, C45B2.12, F46F3.6, T05C1.7, F35D2.13, K07G5.7, T18D3.14, W01D2.8, F52H2.14,
ZK381.54, B0285.t1, F39D8.7, C43C3.9, Y34B4A.15, C08E8.t3, C14F11.13, C26G2.3, F42D1.11, C11G10.6, F25D7.6, F01E11.10, F36D1.18, C52G5.4, F35E8.17, T26C12.8, Y37E3.24, C08F8.12, F39C12.8, C06E1.15, C30D11.6, T10E10.11, M01G5.8, K08F11.7, B0344.5,
Y50D4A.8, K03B8.19, R08B4.13, F19C6.9, C34E11.12, ZC64.17, BE0003N10.5, R03A10.10, Y119D3B.27, T05G5.14, F11D5.12, ZC53.8, K09H11.12, F19C6.10, F47G4.10, B0286.8, F55C12.15, F31A3.7, F55A12.14, F09F3.16, Y71H10A.4, T04C12.20, F08F1.16, T23G5.10, Y116F11B.18,
F14D1.1, Y66A7AL.2, C45B2.14, F12D9.3, F09G2.11, Y50E8A.21, T08G11.10, T23E7.9, C09G1.7, Y66A7AL.9, F25H8.22, C56C10.15, F22E12.7, C46H11.12, C24A8.7, T13H2.9, K04B12.6, F38B6.9, Y73F8A.1164, rncs-1, F27B10.3, Y54G2A.69, F45D3.7, ZK180.15, M01A8.3,
W04G3.16, C29A12.9, Y51H7C.25, C52B9.15, W01A11.10, F25F2.5, F31E8.8, C06A8.16, anr-8, F39E9.18, F41C6.12, ZK1290.18, AC3.16, C08C3.8, R11D1.14, F38B6.15, B0563.13, Y45F10B.60, F52E4.11, C14F11.20, Y73B6A.16, F08G2.15, F22A3.9, C43G2.26, T05D4.6,
F49E10.22, F07B7.16, Y53F4B.61, F46A9.8, R07B1.22, F14D12.7, Y48B6A.21, C36F7.12, K09A9.11, F43E12.2, F08H9.13, F09B9.8, C29F7.9, C25A1.18, C06A1.11, K02A4.14, Y53C10A.23, R13H8.3, K03C7.10, F18F11.6, W02A2.11, anr-25, F46C5.11, F13D11.22, C15H11.16,
F11D5.25, Y73B6BL.285, H28G03.9, Y37A1B.330, F59G1.10, Y39G8C.7, F57A10.9, F49E10.13, F12F6.20, F47F2.10, F21A3.9, F28A12.9, T28D6.11, F16F9.15, W04E12.11, C04C11.9, F13H6.9, C30A5.14, B0454.15, ZC21.13, ZK377.13, F28B4.9, R03D7.12, T23F2.9, B0496.14,
Y39A1B.8, F46F3.8, C04A11.6, T08G2.9, C37C3.16, CD4.19, ZK20.8, F53B3.10, F07E5.13, F52C9.10, T10D4.16, K07A3.4, C15H7.10, F53F4.25, C14F11.12, Y65B4BL.11, F12D9.16, H05L03.7, F32B4.11, F42D1.12, F58E6.15, F38B6.19, C54D2.12, F58H1.10, Y41C4A.30,
R31.5, F48E3.12, anr-6, F09D5.6, K04D7.8, Y111B2A.33, C29H12.9, Y87G2A.24, E04F6.17, F54B11.13, ZK836.5, C15A11.10, Y59A8B.37, T14G12.9, F35E8.18, T08G2.7, K07A9.6, T08B6.63, F07C6.7, B0547.34, T24D11.4, F35A5.10, H01G02.10, C18F3.12, Y46E12BR.2,
F28F5.16, K10D6.11, C47G2.10, C07H6.18, T07F12.7, T06D8.15, F46B6.16, F39C12.6, T07H6.8, F56H11.10, F42G10.4, C35C5.19, F55B12.14, Y54F10BM.19, F35B3.9, F13H6.20, ZK1025.12, C24B5.8, E02C12.16, ZC506.5, C15H9.12, F20B10.11, Y69A2AR.49, Y7A5A.17, C44B12.10,
F09E10.13, H01G02.8, Y54G9A.17, M79.6, M03E7.7, M03F8.10, T23F1.8, F44C4.9, ZK792.10, T06E4.19, T25D10.9, Y49G5B.2, F11C7.9, C43D7.19, F38B6.17, Y59A8B.32, C54G7.13, C54D2.9, Y38F2AR.18, K02F6.10, F28B4.7, T06D10.7, C10G11.13, K04C2.10, F29B9.14,
F29F11.14, R31.7, B0025.8, H03A11.4, D1046.14, R04F11.16, T20G5.16, T22B7.9, F31C3.12, T05C7.3, F18E9.10, C06G1.10, H13N06.9, K10D6.12, R10H1.7, Y116F11B.24, F52B10.7, Y71G12B.37, C08C3.10, C32A3.7, F09C3.8, F31F7.7, ZK867.8, T22C1.17, B0198.10,
C05E11.10, C29F4.7, K08A2.14, T05G5.17, Y51H7D.2, B0344.4, C34E11.15, F56B3.13, Y104H12D.8, F35C11.10, Y105C5B.1414, T19A5.8, M03D4.75, VK10D6R.2, K02G10.14, C31H1.98, T01H3.7, F28F9.15, M88.11, F25H8.20, F29D10.7, C52B9.18, C18B12.15, Y106G6A.9, F54D5.20,
F09F3.17, Y105E8A.50, F10F2.12, F25G6.12, C37A5.12, T21H8.7, F10C1.18, Y75B8A.53, R05F9.15, T01D3.9, ZK813.9, K11G9.12, C18H7.14, F56E3.12, F41C6.14, T21B6.7, C17D12.16, F10G8.10, F38B6.11, F59B10.7, D2023.10, F26A10.25, F07C6.8, F46F6.5, B0393.11,
Y54G2A.59, F11A6.11, ZK836.4, C34B2.13, C05D9.11, Y57A10B.8, R04F11.11, ZK512.16, C09B9.82, C44B7.18, Y69E1A.9, AH10.9, F10F2.14, T19D2.11, C04F1.5, F18E2.11, T10B10.10, C15B12.10, Y38F2AL.8, W09B12.3, R106.8, R04F11.23, F57A8.9, Y9C9A.109, Y37D8A.28,
K10D6.24, T01B7.10, R90.9, F10D7.8, Y32F6B.8, Y41E3.463, F37E3.4, H05G16.3, F37D6.7, M110.11, C02D4.12, C35A11.9, F46C8.17, K11D9.7, M70.8, R12A1.5, C10F3.10, T27A10.8, F10G8.12, C07A4.9, C17D12.10, T22C8.10, T19B10.16, C54A12.7, F55A8.3,
C35D10.19, H32C10.101, ZK863.10, C11E4.12, F52E4.9, C07A4.5, E01G6.6, D1081.14, R160.9, K08B4.42, F37D6.8, Y47G6A.34, C11E4.15, B0198.6, F28A10.11, F20D1.20, C54G7.17, ZC123.5, F38H4.16, C03A3.4, T11F9.30, Y73F8A.1161, C31G12.14, F57C7.9, T02C12.6,
F45E10.3, F52H2.13, R03G5.8, Y50D7A.16, T05A6.8, B0403.14, C02D4.5, F26A1.17, K04G7.14, C08F8.10, B0350.77, B0454.25, F35H8.10, F46F5.19, K09F5.12, R07B1.21, Y39B6A.81, ZK892.10, E02A10.10, T19H12.14, Y22D7AR.17, T25D3.6, C14F11.27, C45B2.15, T25D3.7,
D1073.3, F28F9.13, C14F5.7, C24A3.12, F11D5.18, F29F11.21, T19A5.10, Y39A3CL.11, Y69H2.22, K07C6.16, K11G9.9, T19D2.7, F56D12.9, W01H2.8, C14F11.25, F01E11.14, C12D12.9, C30D11.5, F28E10.9, R08E3.10, H05O09.3, T21C12.11, F46G11.20, T26C12.7, F22E12.10,
C33D12.17, K04C2.9, F56A12.10, F12F6.15, F16H9.4, Y17G9A.89, C40H1.10, H03A11.7, F42G9.10, VF15C11L.2, C13G3.8, H14N18.5, T22F3.14, F29G9.12, Y47G6A.36, F56F3.13, M70.7, ZC21.14, ZC190.12, C25H3.19, W03G11.14, T02E1.11, Y54G2A.61, F09G2.12, D1022.11,
F08F3.12, F56C3.11, F25B5.11, ZK381.51, F39B1.4, T02E9.24, Y39G10AR.31, C05C9.9, W07G1.21, F59H6.13, F10C2.10, C24A11.11, T10B9.13, C49H3.14, E01F3.3, Y5H2B.8, F40F12.10, K01A6.17, C39D10.15, Y97E10B.12, F38B6.23, F08C6.8, F26A10.15, Y49A3A.6, F53B7.9,
C32A3.5, F18E9.11, F58F12.8, Y38H6A.9, T24A11.6, ZK867.11, C13A10.4, K06C4.18, T01C1.11, K02A4.6, C08G9.6, C06E1.12, C02D4.11, T12B3.9, D1046.13, ZK622.7, C36C9.7, C09H10.13, K05D4.11, mir-4922.1, K07A1.18, T04C4.2, C41A3.5, F32B4.10, C09B8.12,
F35C11.12, F55F1.10, F55A8.4, C06H2.10, C28G1.9, T13H10.6, C18C4.12, C48D5.8, DY3.9, F52B10.16, K08H10.13, anr-54, C32D5.17, F58H7.9, B0310.9, ZK643.13, C24H11.10, C05E11.18, Y54G2A.71, Y41E3.458, C14B9.13, C04C11.11, T14B1.5, D1046.15, ZK402.6,
ZK377.11, C46F4.4, B0454.14, F37B12.13, C14F11.34, F28D1.20, D1065.7, M57.3, K03B8.15, F36H1.14, ZK270.4, C09F12.6, R13A1.17, C05B10.18, C32C4.14, T01B10.9, C09B7.8, C53C7.6, C43C3.7, H19M22.9, C36F7.23, T11F9.25, VC5.13, F02C12.10, Y50D4C.9,
Y50E8A.20, C56E10.5, W05H5.9, ZK177.13, F28F8.11, W06A7.10, C17H11.8, C01C10.5, D2021.5, F08F1.18, anr-42, C47E12.17, R10H1.6, F45B8.22, anr-29, Y75B8A.55, F41E7.19, Y34B4A.12, H21P03.8, F28A12.8, K07E12.8, C06B8.15, T10H10.6, F52H2.12, Y106G6A.7,
T01B6.6, T19A5.12, F40E10.14, Y40C7B.9, F26A10.16, R90.6, C14F11.15, K09E10.5, F31F7.4, C29E6.11, R04E5.14, F47E1.10, F26A10.13, K11C4.12, C44H4.10, F01D5.13, F10C1.11, CD4.13, W04A8.8, F55A11.13, T09A5.21, F09D5.2, T19D2.10, F39E9.15, C04A11.8,
C24B5.7, Y46E12BM.1, Y75B7AL.5, E01G4.8, C26B9.10, Y40C5A.22, F57B10.18, Y48C3A.24, F58H1.16, M88.10, D1046.11, B0507.13, F54D12.20, C26G2.8, F01D4.12, C12C8.8, T26H2.16, T01H3.6, F02E11.8, C30D11.3, C03C10.11, K03B8.22, Y75B8A.51, Y105C5A.1280, H08J11.12,
R144.16, Y71A12B.31, ZC53.19, C25F6.9, Y51A2D.33, Y46H3C.9, F47C8.6, K04A8.11, F37E3.5, T21C12.9, ZK381.50, Y67D8C.18, K02E2.16, F25H10.9, T04C9.13, T22E5.11, ZK638.1, R11B5.10, C52E4.16, Y42A5A.12, F11A6.6, F22B5.11, C04G6.14, C17E4.17, T20B5.5,
C05A9.4, C47G2.15, C53C9.6, Y50D4B.8, F49E7.4, Y106G6A.8, C30F8.5, F09C8.3, W01C8.9, ZK617.25, K11D9.5, T06E8.6, C18A3.15, C14A11.11, T28B11.18, K02F2.7, W03G11.20, K01A6.13, C28A5.10, F33C8.9, F35G2.16, F35C12.4, T28B11.17, K10B4.9, T28B11.23,
C16E9.29, Y40C7B.7, K08E4.12, F15B9.12, Y75B8A.52, K08F8.10, EGAP3.4, F15A8.11, Y53C10A.16, C09H10.20, R02D5.17, F31C3.14, H32C10.99, T10A3.3, ZC455.16, CD4.14, F19G12.12, T15B7.18, C17D12.13, T10A3.2, C29H12.12, M04G7.4, Y6B3B.12, ZK816.6, E02A10.6,
Y57G11C.1137, T21D9.6, F47F6.12, Y47G6A.35, R11G1.8, F29F11.10, K01C8.11, C45B2.13, T22C1.15, K06C4.21, F46F3.18, C05D12.9, R08B4.7, K08D9.7, Y69H2.23, C54D2.11, C17F3.4, Y17G9A.86, F40H3.8, T23F11.10, C37E2.8, F09E10.10, W05F2.9, C46C2.12, F57G12.10,
F23H12.12, C30F2.6, R09E10.16, F42E8.3, ZK945.13, R05C11.5, F17H10.8, F29G9.11, T19E7.22, R05H11.3, C31H2.13, C44C11.3, F47B7.15, F56B6.7, C53B4.12, T10B5.12, Y37D8A.27, M04D5.6, W06G6.18, C39E6.9, C30G4.8, T22B7.15, T06H11.9, T07D10.12, Y57G11C.1146,
K03C7.8, B0212.9, C09H10.12, F58H7.10, C31H5.8, K04A8.14, C55C3.72, Y7A9D.66, T19D2.9, F08A8.9, R107.11, T12B5.17, Y82E9BR.28, R04F11.14, F02D10.13, M60.13, C35C5.20, C34D1.7, F59D12.12, Y71F9AL.19, C28F5.6, anr-45, T24D8.11, ZK470.8, Y51H7C.33,
K02B9.8, C30G12.10, H22K11.5, Y22F5A.9, C03C11.8, F58A4.18, R04F11.21, ZK40.5, C53D6.20, C05D9.12, T21B6.14, ZC506.8, F55A4.11, F39C12.7, C44B12.12, Y69H2.28, T21B6.17, tts-2, ZK381.34, Y51A2D.26, Y47H9A.3, F35D11.12, R06C7.12, H32C10.98, F59C12.7,
M01E10.4, F37H8.8, M03F4.13, Y41D4B.34, C36F7.18, ZK1025.16, F58H1.19, ZK507.7, K07E8.13, Y24D9A.11, K10C9.12, C08B11.12, anr-40, C09B9.81, H14N18.7, F13E6.8, ZK470.7, F45B8.16, T22B7.20, F56D1.14, F36G3.6, Y106G6C.1, H01A20.5, K03H9.13, C06A1.10,
ZK377.12, T14F9.15, K04E7.4, T03G11.12, Y57G11C.1139, W08D2.13, C25F6.17, ZK836.11, F47A4.7, M60.15, C36F7.13, F25B4.15, CD4.15, C16C2.7, C07E3.16, T14F9.14, ZK616.63, F29C4.12, Y43F8A.9, W02H5.13, F39B1.3, Y105E8A.40, F13H6.27, F20C5.10, T25B6.8,
R02D5.13, F42D1.8, F49D11.12, Y105E8A.47, F31C3.13, F34H10.6, F55C10.7, T16G1.16, F59F4.6, K11D5.2, F43D2.13, Y48A6B.18, F46C8.10, F46G11.12, Y49E10.37, R11G1.9, K06G5.10, Y37F4.11, C54D2.16, T03G11.20, T10E9.13, H06I04.12, F08B6.7, F47B7.9, R10D12.19,
R07G3.10, B0334.16, C05A9.8, C49F8.5, T02C5.6, F54H5.7, F52E1.16, F56E3.18, ZK867.13, F59C12.8, F26A10.10, F23C11.2, K04A8.12, F47G4.12, F54D7.9, C34G6.11, F43D2.14, C52D10.130, F21C10.15, F09E5.19, T19F4.8, C14F11.32, T28B4.5, D2089.6, ZC123.9,
Y73B6BL.271, T02E9.14, Y39B6A.76, F13D11.7, anr-19, T22B2.9, F46G11.8, C41A3.3, F45E4.17, Y53F4A.4, F40E3.9, Y53F4B.45, H21P03.7, F35C11.11, Y7A5A.16, T24D11.6, F13H6.13, T03F7.10, K01A6.14, T03E6.13, F42A9.14, F37B12.9, ZK643.11, Y59A8B.36, M01H9.6,
R11B5.9, C18B12.12, K09B11.21, Y51H7C.29, C35C5.13, B0416.8, C10H11.14, F45E1.10, F46H6.9, W06H8.16, C45B2.19, F13H6.22, C48A7.15, ZK813.8, T06F4.14, K06H6.8, F25F1.4, F46G11.14, C43G2.28, F47F6.15, K02E10.9, F11D5.30, F40B5.6, T05B4.15, H30A04.7,
C05C12.10, K02A11.7, Y39A3CL.9, F27C8.12, F47C8.8, C41A3.9, T04F8.11, C18E9.13, F22E10.8, Y95B8A.13, D2092.14, F22B3.20, T28C12.10, C30D11.4, Y37E11B.13, C04C11.6, F54E4.16, T02E9.11, F27C8.11, K07H8.15, C03C10.12, B0034.15, K07C10.5, T07F10.9, R09G11.3,
M01G4.4, F40H3.12, Y60A9A.5, H14E04.8, Y97E10B.13, Y51A2D.27, F14H8.10, C34H3.9, R106.4, C34B4.15, F09D5.4, D1044.12, C07A9.16, C09D8.15, Y75B8A.46, C14F11.19, F53H2.4, K08E5.9, W04G3.15, C54A12.8, C08C3.11, T28H11.31, Y54E10BL.8, F40D4.16, F43E12.3,
F28A10.12, C06A8.17, F54D5.19, T22B2.8, F01E11.11, R13F6.11, F45B8.12, T05A12.7, K08B12.7, DH11.7, F25F6.3, Y48G9A.18, T14G11.5, B0414.10, T21C12.10, T10H4.18, Y64G10A.354, F40G9.22, C34F11.11, R07B1.16, F31F6.9, Y51H7C.32, F43D2.8, clec-244, F32G8.11,
Y69E1A.10, T10H9.10, Y106G6E.7, Y40B10B.3, anr-37, F55F1.7, T01E8.10, R03C1.5, C29E6.15, C09D8.4, Y54G11A.18, T10B10.15, T06H11.21, ZK836.17, C24A1.5, K06A1.9, ZK328.10, ZK1236.12, C04C3.12, ZC455.14, F26A10.24, B0205.16, F31A3.6, K11G9.11, C09B8.13,
B0511.18, F46A9.10, Y22D7AL.17, Y50D7A.17, Y47H9C.18, W09C2.11, B0454.13, ZC487.8, M01G5.9, C49F5.11, C55B7.13, C34G6.10, R08E3.11, H13J03.1, T22A3.11, DY3.11, T28B11.16, Y23H5A.11, Y49F6B.15, F46G11.9, C35D10.18, K08H10.15, F15A2.12, C05D2.13, T13H10.9,
F41C6.10, Y46E12A.10, anr-56, T22D1.20, C07E3.14, H22K11.11, R03A10.12, K04D7.12, T27B1.5, F59D8.3, F57B7.8, C52E12.t1, F02D8.8, ZK596.4, F25H8.14, T18D3.11, K07F5.20, T06A4.4, R13F6.13, B0395.9, T01B4.7, C07A12.15, T07F10.10, C43D7.18, H22K11.10,
F23H12.16, F43H9.5, cTel7X.2, C12C8.t2, F07C4.16, C31G12.15, F35D2.15, F08G2.13, Y40C5A.21, F09C8.5, T24D5.10, M03D4.76, F01G12.16, T18H9.9, K02G10.11, K08E5.7, C34F6.16, Y106G6H.17, R09A8.7, F52H2.9, ZK669.9, Y105C5B.1415, Y67D8C.17, C02C6.9, M01G4.5,
F54D5.22, M03F4.9, anr-43, W06F12.5, F55A4.12, K01A6.16, Y42H9B.10, ZK994.10, R06F6.13, ZK525.8, F38B6.10, Y77E11A.18, Y41D4B.29, F53B2.14, F09E8.11, ZC13.12, F11D5.11, C42D8.13, H03A11.12, K02B9.7, H08J11.3, C36F7.10, F56F3.14, F10E9.13, ZC487.6,
C55A6.17, C38H2.4, yrn-1, C54G4.13, T07F12.10, Y66A7AL.5, Y105C5B.1416, W09D12.5, F14F3.12, W06B11.9, Y43D4A.162, R173.11, F13D11.19, C04C11.22, F46C8.19, C05E11.17, B0495.13, F47B7.12, F42H10.16, F54C9.15, Y37A1B.336, F58A4.22, Y71A12B.33, T04F8.14, C50B8.8,
Y69A2AR.41, F10C1.19, F39E9.17, C09B7.9, K01G5.12, F11A6.14, F38E9.8, ZC190.16, B0310.10, C04G6.15, C40C9.11, F26F2.12, F17C11.21, T16G1.14, F46F2.10, C08F8.13, C26G2.7, T28B11.21, F47G3.8, F25H8.11, Y58A7A.11, C09G5.10, C32C4.4, F58H1.21, R11B5.6,
Y57G11C.1135, C34F11.15, F35B3.8, C05A2.3, C14B9.12, H08J11.5, F54F2.10, C32A9.5, Y55F3C.14, F01E11.12, C07G1.10, ZK381.42, F22B3.17, F42G2.9, T08A9.16, ZK180.12, F02E8.8, AH9.9, K02B9.9, Y75B8A.62, T01B7.11, W03A3.4, F12F6.17, C05D2.12, ZK617.22,
F59F5.9, C24H11.11, F28C1.12, Y39A3CL.13, F02D10.14, C36F7.11, C27A2.11, C09B7.10, T19A5.7, T06D10.5, T26E3.13, C14F11.8, K01G5.11, Y73F8A.1168, B0403.11, K11D5.1, C23H4.10, F16F9.12, C35A5.12, ZK675.6, Y38F1A.12, ZK39.12, W06A7.6, F11A5.20, C15H7.9,
M7.14, C29E6.12, F55C12.17, Y47D3B.16, F44A2.10, M18.12, F54D12.19, F22F7.10, Y51H7C.39, W08F4.17, ZK84.9, Y105C5A.1277, W04D2.8, Y73F8A.1166, T03G11.18, B0198.4, Y108G3AL.10, F48A11.8, B0563.12, C36F7.16, ZK381.57, F26H11.10, F54D7.8, K06C4.26, W05E10.21,
F54D1.17, Y48G8AL.19, F28E10.11, T01C8.10, F32G8.8, F59D12.9, F18H3.7, H03A11.9, K02A11.11, F53F4.23, C34B4.14, C40H5.14, C10F3.15, B0454.23, T06A1.9, F55G11.13, D1073.2, F25H10.10, Y62F5A.16, C07A4.6, F45B8.15, ZK973.12, T01B7.12, F35D2.17, F45B8.18,
F54G8.7, linc-171, F14H12.13, C25B8.11, Y82E9BR.26, C17C3.21, Y73B6BL.284, Y69A2AR.38, C11E4.14, Y41G9A.14, F49E12.14, T01C1.5, F55A8.6, F18C5.13, F44C4.11, F08F1.13, ZC53.20, F26A10.8, C49A1.15, K06C4.22, C56G2.16, K10G6.8, M60.12, B0457.9, C09B8.14,
F57F10.3, C32C4.12, W02B8.13, T08H4.6, T01B10.10, M151.10, T27B1.3, C08D8.5, anr-14, K09G1.5, W10G11.23, C33D12.15, VB0365.1, C46C2.11, F52F10.7, ZK622.8, F20D1.14, Y50D4C.11, T04D3.9, C13A10.5, Y39E4B.16, Y39G8C.13, T01C2.5, F49E2.7, ZC21.12,
Y43F8B.26, C05A9.5, F09F9.14, F39E9.23, W02F12.11, F13A2.12, anr-28, C33E10.12, F58D5.10, Y57E12B.8, F52H2.11, T04C12.31, W07G1.12, W10C8.8, F56D1.12, Y56A3A.37, C04F6.8, Y39B6A.82, C05G5.10, F09D5.10, H32C10.94, C35A11.11, C15H9.13, C09B7.7, T02E9.25,
F11D5.9, C33D12.14, F39H12.5, F52D4.1, C09D8.13, C18B12.10, Y10G11A.92, H03E18.5, C07G1.13, Y53H1C.7, F53B1.13, F12A10.13, Y55D5A.8, K02B2.37, F07A11.10, F28A12.5, Y110A2AL.17, F47E1.14, T27B1.4, F08G5.12, C34H3.5, T28C12.9, W06H8.10, C09G12.18, M163.12,
K06A5.10, C14F11.24, R07E4.10, Y43F8A.7, ZK836.10, B0285.16, F26E4.14, C50F2.12, F58F12.6, C08F11.116, Y53H1C.9, F54F12.4, M60.11, D1053.5, Y25C1A.15, F59C6.17, F57C7.13, K05G3.6, K10F12.9, C05D2.17, F56C3.12, ZC504.12, B0034.10, 2RSSE.8, C10C6.11,
B0280.21, F58G11.7, T24D1.6, T13H10.15, H08J11.11, W06H8.12, K08A8.22, C29F9.15, R09F10.17, ZK1005.2, F48A9.5, F22F1.10, F54E4.12, T09A5.17, Y45G5AM.10, ZC53.10, C45G7.10, C05C9.8, C09D8.6, K08A8.25, Y37A1B.337, Y69E1A.13, C54G10.5, F48E3.11, F11A1.13,
F58E6.16, F48D6.6, F45B8.8, Y59A8B.29, C04C11.18, C54G7.12, F47G3.5, EGAP3.2, Y70D2A.4, cTel52S.1, F28F5.15, AH10.10, F56H11.11, C54H2.9, F41A4.3, F25G6.16, Y51H7C.35, Y110A7A.24, F22D6.18, T27B1.7, C45G3.6, W02B8.10, B0350.76, ZC477.18, Y8G1A.3,
R07B1.15, ZK867.6, T22E5.12, F43D2.10, F37B12.8, T26H10.8, Y69A2AR.37, C15C7.13, F22B3.18, M03C11.10, F48B9.10, T08D2.10, R01E6.19, C02B10.74, T05A8.9, F25H10.3, ZK809.11, F22A3.14, Y47H9C.20, F12F6.18, Y51H4A.939, C48E7.14, R13A1.14, F56F4.10, F32B5.12,
C05A9.12, H30A04.10, C16A3.15, C25F6.26, B0454.24, R04F11.10, R12C12.11, C47G2.9, C16E9.22, T05A6.14, C27H6.11, Y47D3B.13, Y50D7A.15, Y65B4BR.10, F45E1.11, Y50D4A.7, C54D1.11, C01B7.15, C48A7.5, C18D1.14, F27B10.2, F38B6.14, F21A3.10, F47F2.7, F10D7.6,
T02E9.15, M28.13, C39F7.7, T02C12.8, K03C7.14, Y43H11AL.6, anr-1, C34H3.17, Y95B8A.15, Y49F6B.17, F42C5.16, H12D21.17, H34C03.20, F13D11.18, F23B12.10, VF23B12L.1, T19D7.9, M02G9.5, T03G11.15, T01B10.11, F56F3.11, ZC250.10, F13B12.14, F47G4.11, F09G2.10,
C32C4.10, C32D5.16, F26E4.16, T23G5.11, C43D7.16, F47G4.13, C47F8.10, R11H6.8, F37H8.9, B0495.20, F13H6.7, C25F6.14, C05C9.12, T06F4.4, C10F3.17, K07E12.6, T21B10.11, T22E5.8, F43D9.7, anr-20, F46H6.8, ZC53.9, R04F11.26, C41G7.13, Y37E3.28,
C18A11.11, C13G3.6, Y73B6BL.283, F20D6.15, W01C8.11, H38K22.8, C17E4.15, ZK945.10, C15H11.12, Y40C7B.8, W06A7.11, R166.11, C09D8.5, C30C11.10, B0273.114, C02D5.5, F28E10.15, C08G9.9, K03H6.8, F43C11.15, R151.16, T18H9.8, F08G5.17, ZC513.15, C35C5.18
